Organism: Mus musculus
Source: MSigDB 2026.2.Mm, Mammalian Phenotype Ontology

Members (11):
Adipoq Emcn Fat1 Gdnf Gne Lamb2 Mafb Magi2 Mpv17 Nphs1 Tal1

Gene set: MP_FUSED_PODOCYTE_FOOT_PROCESSES
coalescence of the footlike extension of podocytes that interdigitate with one another to form the walls of the glomerular capillaries
Exact source: MP:0008139
